Organism: Homo sapiens
Source: DSigDB
Evidence: kinase inhibitor profiling, GSK panel

Targets (1):
- ABL1 (ABL proto-oncogene 1, non-receptor tyrosine kinase): 14.23% of control activity at 1uM; 14.19% of control activity at 1uM; 13.82% of control activity at 1uM; 14.02% of control activity at 1uM

Compound: GW794607X
